Organism: Saccharomyces cerevisiae S288C
Source: Saccharomyces Genome Database phenotype annotations

Genes whose perturbation gives this phenotype (1):
- ALE2 (Ale2p): null, classical genetics, altered acyl chain composition of PC species that increases the saturation levels of PCs relative to PMID:39970228

Phenotype: chemical compound accumulation: abnormal (phosphatidylcholine)
Parent terms: is a chemical compound accumulation: abnormal
